# SK-MG-1

Organism: Homo sapiens
Source: Enrichr library DepMap WG CRISPR Screens Sanger CellLines 2019
Set type: genes whose CRISPR knockout reduces the fitness of a cancer cell line
Resource: https://depmap.org/

Genes (509):
KRTAP5-5, BAP1, LRPPRC, SERP1, ZNF236, NOC4L, SSX5, PYURF, SEC62, PTBP1, MARS2, VPS52, PTMS, TEFM, DIDO1, CCAR1, MSL1, GFER, EIF4B, AMY1B, NAA25, MTPAP, ALG10, KPNA4, YARS2,
MRPL17, RAB6A, SARS2, NDUFC2, CASTOR3P, VPS35, DCTN4, RNF4, OLA1, VCX, HSPE1-MOB4, MCMBP, MOCS3, HSPA13, SRP72, SMG7, CKS2, SYVN1, CHCHD3, UTP23, GPR37L1, ATP5F1C, MATN4, MRPL35, RPRD2,
GTF3C5, SHQ1, LCE2B, HMGN2, COX7C, RANBP1, PNKP, NDUFA11, RPN1, WDR74, WNK1, FMC1-LUC7L2, GNB1L, EIF4G1, FERMT2, MRPS17, FNTB, RAB1B, ALG13, PPIL1, SEPHS2, ISCA2, RNF31, DARS2, MRPS22,
MRPS25, AIRIM, EMC2, RTCB, KRTAP4-7, RAB18, KLRC2, ARPC2, RFPL4A, PRDM10, CCDC12, FXN, USP36, NOTCH2NLA, MED26, MRPL51, ELOF1, CLASRP, NHLRC2, ESCO2, PAK2, USP17L10, SLC25A5, SDHD, PSMD8,
COQ4, TIMM29, CDK5RAP3, TSEN2, MRPL53, GTF2H4, GTF3C3, ZNF593, NDOR1, TRA2B, TRMT6, VPS53, UQCRC2, RPL26L1, MRPL21, ORC3, MRPL44, GPI, ARMC10, ATP5PO, COG1, SRPRB, ATG9A, C12orf75, ITGAV,
PARL, SFSWAP, ZNF141, BDP1, CDK6, MBTPS1, LAMTOR4, RPUSD4, SURF6, POLR1E, TTC4, NDUFA9, DHPS, ZNF85, MRPL55, COX20, NDUFB4, MRPL49, RIC1, MLST8, RB1CC1, AMD1, STIL, CLDND2, CRIPTO,
GET3, TAF2, MSTO1, AIFM1, PIGC, NOP53, ZNF286B, MRPL43, ACTR5, SHOC2, LGALS9, PGS1, METTL3, IDI1, NUTM2F, ERCC6L, CNTNAP3B, ZNF511, KRTAP5-8, FTSJ3, CTU1, PIK3R4, MRPS34, FAF2, STARD7,
RNF103-CHMP3, USP8, PRAC1, BIRC2, CCDC144A, KAT5, TIPRL, WBP1, CEP192, HGS, KLF12, LEMD2, NSMCE2, HIGD2A, SLC16A1, TFDP1, PRKRA, LAMTOR2, GPX4, MRPL50, KDM5B, TOE1, ZMAT5, QRSL1, WAC,
NOC3L, ATP5PB, RWDD4, LAMTOR1, NDUFS8, FTH1, TELO2, CPSF4, TAF5, DNMT1, LIMS4, GPHRB, PAF1, ARFRP1, BRI3, H3-3B, ST3GAL1, MRPL39, NDUFB1, PTDSS1, OSBP, CCNC, NDUFA8, ZNF730, USE1,
EFR3A, DNAJC11, MRPL46, GEMIN2, TOMM20, NDUFB8, URM1, YY1, ZMAT2, MAP3K7, INTS12, TSEN15, ACTR8, NFRKB, TPRKB, ZNHIT3, PTTG2, GCSH, MRPL28, NDUFA3, EMC3, COG3, ATL2, PTCD3, CHUK,
ISCA1, VHL, OGDH, PFN1, SMS, FLCN, GFM1, COG8, PIN4, SEC11A, HSD17B10, GABPB1, ZNF574, DNAJC19, RPS19BP1, CTAGE9, TTF1, PDCD5, LEO1, MRPL32, NDUFS7, WDR46, METAP2, NR2C2AP, TOR1AIP2,
THG1L, DEFB103B, ACTR3, RPP25L, LSM10, FAM25A, SLC3A2, EXOSC1, GTF2H3, SCARB2, BAZ1B, TRAF6, GAPDH, CYCS, VPS16, EAF1, EEF1G, TIMM22, MRPL38, SVBP, VPS13D, SRP14, MED19, INTS10, MRPS33,
RNF11, UBE2S, GTF3C4, CFLAR, FNBP4, MIS18BP1, VPS37A, FUBP1, TAF8, ITPK1, SLC35A2, ATP23, CDIPT, VMA12, SART1, NELFA, TMEM258, RICTOR, ZNF285, MRPL9, MRPL41, SRF, ALG10B, HSP90B1, RELA,
FDPS, WDR48, NACA, RAB40A, EXOC1, TLK2, MED29, XRCC3, TRIR, SASS6, PNMA6A, TUBG2, DNLZ, HSCB, INO80B, TFAM, ZNF729, COXFA4, TRAPPC13, ACTB, AK4, TIMM50, PIK3C3, PFDN1, PFDN5,
EMC7, UPK3BL1, NDUFAF1, TRPM7, NELFE, DHX33, SLC25A38, RRAGC, FAR2, COX6A1, MRPL27, NDUFB7, CD3D, RAP1B, NSMCE1, PPIE, MRPS26, ACO2, DNAAF10, INTS15, NOP9, ELP5, MBTPS2, CCDC86, PTK2,
NRAS, METAP1, UBE2N, YTHDF2, PA2G4, GPHRA, NFYB, SETD1B, DHX30, MEIS3, MRGBP, EXOC5, CBFB, TKT, CRLS1, KRT86, KCTD10, DHX35, BOLA3, TPTE, IFNL2, MRPL4, INTS13, F8A3, DROSHA,
ATP5PF, USP7, PARS2, USB1, MRPS31, MRPL18, CEP97, GLRX3, SHLD2, MRPL57, ARL4A, MORF4L1, MRPL45, CTU2, VCX2, VDAC2, LAGE3, SUPT4H1, KRTAP9-6, C3orf38, TIMCC, CCNB1, RHOT1, KANSL1, VARS2,
GOLT1B, PRKAR1A, MRPL37, MTMR6, RRAGA, TEAD1, HYOU1, GTF2H2, ROMO1, PIK3CA, RMND1, POU5F1, RGPD1, OCIAD1, ATP5F1B, ASMT, YIPF5, PKN2, MCTS1, MRPL48, PDSS1, ZNF532, ZNF658, HMGB3, ELP2,
BTF3, MMS19, HNRNPM, EFNA3, C19orf53, TRMT10C, TSEN34, MTFMT, DPY30, OTUD4, COX6B1, VMA22, MYH9, MRPL11, GATAD2A, SEPSECS, IPO7, ZC3H13, WDR7, TTF2, NAA35, MS4A7, E4F1, KTI12, VPS29,
TRMT61A, FDXR, CYC1, MRPL54, IKBKG, MRPS35, STX5, NDUFA13, NBAS, ACACA, CSTA, SOD2, OIP5, WFDC9, INTS5, POLR1G, UBA3, KRTAP12-4, ARPC3, FCGR1A, IL3RA, NSMCE3, NME2, PAPOLA, COX6C,
UQCRQ, UBE3D, WDR83, PGAM1, DDX51, DDX11, CHCHD2, SUGT1, TDG
